Organism: Homo sapiens
Source: ChEA3 tissue library, urinary
Content: genes co-expressed with the factor in samples of this tissue

Co-expressed genes (300):
PSMD10P1, ZNF321P, ZNF587B, ZNF440, ZNF846, TMC7, ZNF320, SRP72P2, ANKMY1, SMG1, ZNF814, SIDT1, CRIPTOP5, ARFGEF3, FER1L4, TRAK1, DDX18P5, ACTR3C, WASH5P, ACOXL, USP31, ATP8B1, ST3GAL5, NPIPB4, IPO5P1,
SGPL1, RP1-315G1.1, IKZF2, ZNF808, ZNF561, ZNF562, ZNF587, MR1, ACP6, RP11-11M20.2, MAVS, LIMD1, KRR1P1, RP1-168P16.3, RP11-995C19.2, SACK1F, RP1-95L4.2, OMG, SLC68A2P, RP11-474L11.5, RP11-631M21.7, EMP2, PLEKHM1P1, TMEM63A, RPL37P1,
IQANK1, NRG4, CDC42EP3P1, TATDN2P2, RP11-507K12.1, SERINC5, AC002543.2, TBX3, SPATA31G1, CYP4F12, ARID1B, ZNF586, SPDYE2, RP11-798G7.4, PPFIBP2, LONP2, RP3-522J7.5, KRTAP5-7, GS1-165B14.2, FAM174B, ALOX12P2, SDR42E1, PLEKHH1, SPDYE10, NKPD1,
ZNF528, AVL9, PSD4, DGKH, UBAP1L, GSDMB, ERN2, SPG11, CCSER1, SLX4IP, SAMD12, KANSL1, VMAC, ZNF600, RP11-665C16.1, JMJD7-PLA2G4B, MARCKSL1P1, BNIP3P25, BMP2KL, PROX2, SPDYE16, GAPDHP42, LCOR, PIK3C2B, CTD-2062A1.2,
BCAS1, SLC14A1, NPAS2, FRY, DHRS2, NADSYN1, NRBF2P5, POLR2J3, OSBPL2, DDI2, RP11-188C12.2, KCNRG, KARS1P1, RP5-1049G16.4, CYB5R2, BNIP3P42, POU5F1P4, RABGAP1L, TMEM181, REL, SMG1P1, TMEM154, DENND2D, ENTPD3, PTK6,
ZNF439, CATSPER2, BRI3BPP1, BICDL2, SORL1, ZNF264, RP11-829H16.5, RP11-556O9.4, BTBD16, ELK4, TANC2, RP11-420A21.1, ZNF91, NDUFS5P1, RSKR, UBN2, CYP4Z2P, BMP3, GS1-124K5.2, RP11-420K14.6, TMEM184A, RP11-22B10.3, RP11-124L9.1, AAK1, RP11-386M24.5,
AC010240.2, ARL17B, KRTAP5-9, RP11-180P8.4, RP11-255H23.2, TRIM66, RP11-420K10.1, RPL23AP70, CROT, DIP2C-AS1, CENPUP2, POLR2J2, TMPRSS4, RP11-332O19.2, DLEU1, AC006461.2, ZNF611, WDR74, OR5P3, ZNF506, NPEPPS, ZNF626, RP11-308D16.1, BNIP3P8, RP5-827A12.2,
CYP3A5, GK5, SPDYE8, MEAK7, SLC35E2A, FARP2, HECTD2, MLANA, HSD17B2, ZNF630, RPS27P1, IKBKB, CMYA5, ZNF75BP, CYP19A1, ZNF493, EHF, ZNF799, CRACR2A, CTD-2245F17.3, RP11-114M5.1, COX6CP18, ZNF708, SH3TC2, SPDYE3,
RPL18P10, INPP4B, CLDN20, THADA, RP11-793H13.12, ZNF514, PADI3, CFLAR, BLCAP, SPICE1, PPARGC1B, BNIP3P26, UBE2CP1, BNIP3P16, RP11-8L18.3, TNFAIP2, ZNF33B, VIPR1, RP11-75A9.3, ARIH1, OR5P1P, TYRO3P, NF1, CFAP44, ZNF429,
CATSPERB, RAB11FIP1P1, BRWD1P3, ATF7IP2, ADGB, RPL23AP50, SCGB2B3P, SYNRG, NKTR, RP11-354B3.1, TRMT44, BNIP3P39, ARHGAP32, ACER2, SPOCD1, RP5-1100E15.4, MARK2P8, RNF213, RP11-346C16.1, VPS13D, ZNF28, ANKRD50, PFN1P2, CTD-2540L5.9, MCTP2,
NPAP1, MAP3K5, RPL17P25, ERBB3, SFT2D2, TRERF1, TPM3P9, DUOX1, NFAT5, ZNF551, TRIM13, AC109486.1, TSEN2, AGO4, TOR1AIP2, RHBDL2, RP11-295B17.6, ZNF69, CACNA1D, SLC35A3, ATOSA, RP11-56B16.1, POU5F2, INAVA, HERC4,
TSHZ2, UGT1A13P, HMGB1P14, HCAR1, ZNF737, RAPGEFL1, RPL7L1P3, HLA-DQA1, FSTL4, RP4-633I8.3, PGAP1, ZNF549, FSIP2, MPV17L, RP11-241J12.1, RPL32P3, OR5P4P, TRIM38, MARK3P1, STK32A, ZNF662, GOLGA3, ZNF615, NEIL1, TET2

Transcription factor: ZNF552 (zinc finger protein 552)
